PMC4118716 F2
Homo sapiens, Enrichr library PFOCR Pathways 2023

Study: PMC4118716
Set type: genes read from a pathway figure of a published paper
Resource: https://pfocr.wikipathways.org/

Genes (9):
STAT3, JAK2, JAK3, JAK1, STAT4, TYK2, STAT6, CD4, GATA3
